Phenotype: osmotic stress resistance: decreased (potassium chloride)
Species: Saccharomyces cerevisiae S288C
Database: Saccharomyces Genome Database phenotype annotations
Parent terms: is a osmotic stress resistance: decreased

Genes whose perturbation gives this phenotype (7):
- BCY1 (cAMP-dependent protein kinase regulatory subunit BCY1): unspecified, heterozygous diploid PMID:16597929
- CDC42 (Rho family GTPase CDC42): reduction of function, classical genetics PMID:31940256
- PBS2 (mitogen-activated protein kinase kinase PBS2): null, classical genetics PMID:31940256
- SHO1 (osmosensor SHO1): null, classical genetics PMID:31940256
- STE11 (mitogen-activated protein kinase kinase kinase STE11): null, classical genetics PMID:31940256
- STE20 (mitogen-activated protein kinase kinase kinase kinase STE20): null, classical genetics PMID:31940256
- TRK2 (Trk2p): null, classical genetics PMID:33640956
